Organism: Canis lupus familiaris
Source: Gene Ontology annotations
Aspect: molecular function
Evidence codes: IEA electronic annotation

Genes annotated directly: enables, IEA (4):
- BDNF (brain derived neurotrophic factor)
- NGF
- NTF3 (neurotrophin 3)
- NTF4 (neurotrophin 4)

GO term: nerve growth factor receptor binding
Binding to a nerve growth factor receptor.
Identifier: GO:0005163
Synonyms: NGF receptor binding
Parent terms: is a death receptor binding; is a neurotrophin receptor binding
